# Lupus Nephritis

Organism: Homo sapiens
Source: Enrichr library DisGeNET
Set type: genes associated with a disease
Resource: https://www.disgenet.org

Genes (209):
ABCD1, ACE, ADM, AGA, ANKRD1, ANKRD50, ANP32B, ANXA2, API5, APOL1, ATF7IP, ATG5, AXIN2, AXL, BAX, BCL2, BGN, BLK, C3AR1, C5AR1, C6orf15, CALR, CAMK1D, CAMK4, CARD9,
CASP3, CCL17, CCL2, CCL3L1, CCL5, CCR1, CCR2, CCR5, CD34, CD40, CD40LG, CD44, CD46, CD53, CD80, CFH, CIC, CLEC4E, CLEC7A, CMKLR1, CRP, CSF1, CXCL10, CXCL13, CXCL8,
CXCR3, CYP2B6, DDR1, DKK1, DNASE1, DNASE1L3, DUSP1, ENO1, ERBB2, FAM167A, FASLG, FCAR, FCGR2A, FCGR3A, FCGR3B, FGB, FLI1, FLII, FLVCR2, FN1, FOXP3, GABPA, GAS6, GATA3, GLMN,
GSTA1, HCG22, HGF, HLA-C, HLA-DRB1, HMGB1, HSPE1, HTR1A, ICAM1, ICOSLG, IFI35, IFNA1, IFNA13, IFNAR1, IFNG, IGAN1, IKZF1, IL10, IL10RA, IL17A, IL17B, IL17D, IL17F, IL17RA, IL18,
IL18BP, IL2, IL20, IL22, IL23A, IL23R, IL4, IL6, IRAK1, IRF5, KLK1, KLK3, KLK4, KRT20, LY6E, MECP2, MIR1224, MIR130B, MIR146A, MIR148A, MIR198, MIR29C, MIR371A, MIR423, MIR663A,
MMP2, MMP9, MPO, MS4A1, MT1A, MT2A, MTMR3, MTOR, MUC20, MX1, MYH9, NFE2L2, NFKB1, NIN, NLRP3, NOS1, NOS3, NOTCH3, NPPC, NR3C1, OGG1, OTUB1, PAK5, PCNA, PDCD1,
PDGFB, PDGFRA, PGM1, PHYH, PLA2R1, PLAAT4, PMS2, PON1, PPIG, PRKCB, PROCR, PSMB8, PTGS1, PTGS2, RAPGEF5, RARRES2, RETN, SCARB1, SELE, SERPINE1, SERPING1, SGK1, SLC5A11, SMAD7, SNRPE,
STAT1, STAT3, STAT4, TET2, TGFB1, TLR3, TLR4, TLR5, TLR7, TLR9, TNF, TNFAIP3, TNFRSF12A, TNFRSF13B, TNFRSF13C, TNFSF12, TNFSF12-TNFSF13, TNFSF13, TNFSF4, TNIP1, TNS1, TRAF1, TRAF2, TRAF6, TRAP1,
TRBV20OR9-2, TRIM21, TYROBP, UCHL1, VCAM1, VEGFA, VTCN1, WG, XKR6
